# Hand polydactyly

Organism: Homo sapiens
Source: Human Phenotype Ontology gene annotations

A kind of polydactyly characterized by the presence of a supernumerary finger or fingers.

Genes with this phenotype in their diseases (86):
- INPP5E (inositol polyphosphate-5-phosphatase E): Isolated Joubert syndrome (ORPHA:475, occasional); Joubert syndrome with ocular anomaly (ORPHA:220493, occasional)
- SHH (sonic hedgehog signaling molecule): Syndactyly type 4 (ORPHA:93405, very frequent)
- RPGRIP1L (RPGRIP1 like): Joubert syndrome with renal defect (ORPHA:220497, occasional)
- FAM149B1 (family with sequence similarity 149 member B1): Orofaciodigital syndrome type 6 (ORPHA:2754, occasional)
- SEC24C (SEC24 homolog C, COPII component): 22q11.2 deletion syndrome (ORPHA:567, occasional)
- PNPLA6 (patatin like domain 6, lysophospholipase): Laurence-Moon syndrome (ORPHA:2377, very frequent)
- CBY1 (chibby 1, beta catenin antagonist): Isolated Joubert syndrome (ORPHA:475, occasional)
- CHD7 (chromodomain helicase DNA binding protein 7): CHARGE syndrome (OMIM:214800)
- UFD1 (ubiquitin recognition factor in ER associated degradation 1): 22q11.2 deletion syndrome (ORPHA:567, occasional)
- PROP1 (PROP paired-like homeobox 1): Hypothyroidism due to deficient transcription factors involved in pituitary development or function (ORPHA:226307, occasional)
- TBX1 (T-box transcription factor 1): 22q11.2 deletion syndrome (ORPHA:567, occasional)
- GJA1 (gap junction protein alpha 1): Oculodentodigital dysplasia (ORPHA:2710, occasional)
- EFNB1 (ephrin B1): Craniofrontonasal dysplasia (ORPHA:1520, frequent)
- SUFU (SUFU negative regulator of hedgehog signaling): Isolated Joubert syndrome (ORPHA:475, occasional)
- ZNF423 (zinc finger protein 423): Joubert syndrome with oculorenal defect (ORPHA:2318, occasional)
- GP1BB (glycoprotein Ib platelet subunit beta): 22q11.2 deletion syndrome (ORPHA:567, occasional)
- TCTN2 (tectonic family member 2): Isolated Joubert syndrome (ORPHA:475, occasional)
- ZIC3 (Zic family zinc finger 3): VACTERL association, X-linked, with or without hydrocephalus (OMIM:314390)
- MKS1 (MKS transition zone complex subunit 1): Isolated Joubert syndrome (ORPHA:475, occasional); Joubert syndrome with ocular anomaly (ORPHA:220493, occasional)
- RAI1 (retinoic acid induced 1): Smith-Magenis syndrome (ORPHA:819, occasional)
- TMEM67 (transmembrane protein 67): Isolated Joubert syndrome (ORPHA:475, occasional)
- JMJD1C (jumonji domain containing 1C): 22q11.2 deletion syndrome (ORPHA:567, occasional)
- CC2D2A (coiled-coil and C2 domain containing 2A): Joubert syndrome with oculorenal defect (ORPHA:2318, occasional)
- TOGARAM1 (TOG array regulator of axonemal microtubules 1): Isolated Joubert syndrome (ORPHA:475, occasional)
- SH2B1 (SH2B adaptor protein 1): Proximal 16p11.2 microdeletion syndrome (ORPHA:261197, very rare)
- B9D2 (B9 domain containing 2): Isolated Joubert syndrome (ORPHA:475, occasional)
- POU1F1 (POU class 1 homeobox 1): Hypothyroidism due to deficient transcription factors involved in pituitary development or function (ORPHA:226307, occasional)
- ABCA12 (ATP binding cassette subfamily A member 12): Harlequin ichthyosis (ORPHA:457, occasional)
- TFAP2B (transcription factor AP-2 beta): Char syndrome (ORPHA:46627, occasional)
- ARL3 (ARF like GTPase 3): Isolated Joubert syndrome (ORPHA:475, occasional)
- TBC1D32 (TBC1 domain family member 32): orofaciodigital syndrome IX (OMIM:258865)
- CEP290 (centrosomal protein 290): Joubert syndrome with oculorenal defect (ORPHA:2318, occasional)
- KATNIP (katanin interacting protein): Isolated Joubert syndrome (ORPHA:475, occasional)
- ARL13B (ARF like GTPase 13B): Isolated Joubert syndrome (ORPHA:475, occasional)
- VPS35L (VPS35 endosomal protein sorting factor like): 3C syndrome (ORPHA:7, occasional)
- KIF7 (kinesin family member 7): Orofaciodigital syndrome type 6 (ORPHA:2754, occasional)
- LMBR1 (limb development membrane protein 1): laurin-Sandrow syndrome (OMIM:135750); Syndactyly type 4 (ORPHA:93405, very frequent)
- TMEM138 (transmembrane protein 138): Joubert syndrome with oculorenal defect (ORPHA:2318, occasional)
- ACOX1 (acyl-CoA oxidase 1): Peroxisomal acyl-CoA oxidase deficiency (ORPHA:2971, occasional)
- RREB1 (ras responsive element binding protein 1): 22q11.2 deletion syndrome (ORPHA:567, occasional)
- HESX1 (HESX homeobox 1): Hypothyroidism due to deficient transcription factors involved in pituitary development or function (ORPHA:226307, occasional)
- BLM (BLM RecQ like helicase): Bloom syndrome (OMIM:210900)
- B9D1 (B9 domain containing 1): Isolated Joubert syndrome (ORPHA:475, occasional)
- ARVCF (ARVCF delta catenin family member): 22q11.2 deletion syndrome (ORPHA:567, occasional)
- DPYSL5 (dihydropyrimidinase like 5): 3C syndrome (ORPHA:7, occasional)
- CEP41 (centrosomal protein 41): Isolated Joubert syndrome (ORPHA:475, occasional); Joubert syndrome with ocular anomaly (ORPHA:220493, occasional)
- CPLANE1 (ciliogenesis and planar polarity effector complex subunit 1): Isolated Joubert syndrome (ORPHA:475, occasional); Orofaciodigital syndrome type 6 (ORPHA:2754, occasional)
- PRKACB (protein kinase cAMP-activated catalytic subunit beta): Ellis-Van Creveld syndrome (ORPHA:289, very frequent)
- EVC (EvC ciliary complex subunit 1): Ellis-Van Creveld syndrome (ORPHA:289, very frequent)
- DYNC2LI1 (dynein cytoplasmic 2 light intermediate chain 1): Ellis-Van Creveld syndrome (ORPHA:289, very frequent)
- HIRA (histone cell cycle regulator): 22q11.2 deletion syndrome (ORPHA:567, occasional)
- NPHP1 (nephrocystin 1): Joubert syndrome with renal defect (ORPHA:220497, occasional)
- TMEM216 (transmembrane protein 216): Joubert syndrome with oculorenal defect (ORPHA:2318, occasional); Orofaciodigital syndrome type 6 (ORPHA:2754, occasional)
- PIBF1 (progesterone immunomodulatory binding factor 1): Isolated Joubert syndrome (ORPHA:475, occasional)
- TMEM231 (transmembrane protein 231): Joubert syndrome with oculorenal defect (ORPHA:2318, occasional); Orofaciodigital syndrome type 6 (ORPHA:2754, occasional)
- CSPP1 (centrosome and spindle pole associated protein 1): Isolated Joubert syndrome (ORPHA:475, occasional)
- TCTN1 (tectonic family member 1): Isolated Joubert syndrome (ORPHA:475, occasional)
- NEK1 (NIMA related kinase 1): Orofaciodigital syndrome type 2 (ORPHA:2751, occasional)
- KIAA0753 (KIAA0753): Isolated Joubert syndrome (ORPHA:475, occasional); Orofaciodigital syndrome type 6 (ORPHA:2754, occasional)
- EVC2 (EvC ciliary complex subunit 2): Ellis-Van Creveld syndrome (ORPHA:289, very frequent)
- RBM10 (RNA binding motif protein 10): TARP syndrome (ORPHA:2886, occasional)
- LHX3 (LIM homeobox 3): Hypothyroidism due to deficient transcription factors involved in pituitary development or function (ORPHA:226307, occasional)
- PDE6D (phosphodiesterase 6D): Isolated Joubert syndrome (ORPHA:475, occasional); Orofaciodigital syndrome type 6 (ORPHA:2754, occasional)
- GLI1 (GLI family zinc finger 1): Ellis-Van Creveld syndrome (ORPHA:289, very frequent)
- WASHC5 (WASH complex subunit 5): 3C syndrome (ORPHA:7, occasional)
- TCTN3 (tectonic family member 3): Isolated Joubert syndrome (ORPHA:475, occasional); Orofaciodigital syndrome type 6 (ORPHA:2754, occasional); orofaciodigital syndrome IV (OMIM:258860)
- PIK3CA (phosphatidylinositol-4,5-bisphosphate 3-kinase catalytic subunit alpha): Megalencephaly-capillary malformation-polymicrogyria syndrome (ORPHA:60040, very frequent)
- PTEN (phosphatase and tensin homolog): Lhermitte-Duclos disease (ORPHA:65285, very frequent)
- PRKACA (protein kinase cAMP-activated catalytic subunit alpha): Ellis-Van Creveld syndrome (ORPHA:289, very frequent)
- EBP (EBP cholestenol delta-isomerase): MEND syndrome (ORPHA:401973, frequent)
- HYLS1 (HYLS1 centriolar and ciliogenesis associated): Isolated Joubert syndrome (ORPHA:475, occasional)
- COMT (catechol-O-methyltransferase): 22q11.2 deletion syndrome (ORPHA:567, occasional)
- KIAA0586 (KIAA0586): Isolated Joubert syndrome (ORPHA:475, occasional)
- OFD1 (OFD1 centriole and centriolar satellite protein): Isolated Joubert syndrome (ORPHA:475, occasional); Orofaciodigital syndrome type 1 (ORPHA:2750, frequent); Orofaciodigital syndrome type 6 (ORPHA:2754, occasional)
- TMEM237 (transmembrane protein 237): Isolated Joubert syndrome (ORPHA:475, occasional); Joubert syndrome with renal defect (ORPHA:220497, occasional); Joubert syndrome with oculorenal defect (ORPHA:2318, occasional)
- ARMC9 (armadillo repeat containing 9): Isolated Joubert syndrome (ORPHA:475, occasional)
- CCDC22 (CCC complex scaffolding subunit CCDC22): 3C syndrome (ORPHA:7, occasional)
- CEP104 (centrosomal protein 104): Isolated Joubert syndrome (ORPHA:475, occasional)
- TOPORS (TOP1 binding arginine/serine rich protein, E3 ubiquitin ligase): Orofaciodigital syndrome type 6 (ORPHA:2754, occasional)
- TMEM218 (transmembrane protein 218): Isolated Joubert syndrome (ORPHA:475, occasional)
- CD96 (CD96 molecule): C syndrome (ORPHA:1308, occasional)
- CEP120 (centrosomal protein 120): Isolated Joubert syndrome (ORPHA:475, occasional); Joubert syndrome with ocular anomaly (ORPHA:220493, occasional)
- FLI1 (Fli-1 proto-oncogene, ETS transcription factor): Jacobsen syndrome (ORPHA:2308, occasional)
- LHX4 (LIM homeobox 4): Hypothyroidism due to deficient transcription factors involved in pituitary development or function (ORPHA:226307, occasional)
- IFT74 (intraflagellar transport 74): Isolated Joubert syndrome (ORPHA:475, occasional)
- AHI1 (Abelson helper integration site 1): Isolated Joubert syndrome (ORPHA:475, occasional); Joubert syndrome with ocular anomaly (ORPHA:220493, occasional)

Further genes annotated to more specific terms (97):
MKKS, PUF60, CCND2, RAB34, GPC3, HOXD13, FGFR2, MAFB, BBS9, BBS1, GLI2, ARL6, TMEM107, LZTFL1, CPLX1, FANCD2, TXNDC15, SCNM1, TBX3, DACT1, ZNF141, BBS12, IFT172, GDF5, WDPCP,
HEATR3, CIBAR1, LBR, DYNC2I2, MEGF8, WNT7A, AKT3, DYNC2I1, TBX5, PLAA, SETBP1, GLI3, CHSY1, LEF1, TGFBR1, C2CD3, IFT140, MBTPS2, NSD2, CTNNB1, BMPR1B, RPGRIP1, MAP3K20, MAX, WDR19,
ALX3, OTUD5, PHF8, EXTL3, CDC45, DYNLT2B, DDX59, CHN1, FGFRL1, TWIST1, BBS2, NELFA, LETM1, GeneID:105804841, HEPACAM, RAB23, TTC21B, PIGG, FLNA, CCDC28B, KIAA0825, SMOC1, CILK1, CTBP1, PIK3R2,
GPC4, SMO, EFTUD2, TFAP2A, SALL1, SC5D, ZNF699, ZRSR2, BRPF1, BHLHA9, TMCO1, DHCR7, SETD5, HOXA13, IFT80, DYNC2H1, SALL4, PORCN, WDR35, WHCR, CFAP418, IFT27

Identifier: HP:0001161
Synonyms: Extra finger; Finger polydactyly; Polydactyly of the hand; Supernumerary finger
Parent terms: is a Duplication of phalanx of hand; is a Polydactyly
Child terms with annotated genes: Postaxial hand polydactyly (101); Preaxial hand polydactyly (62); Mesoaxial hand polydactyly (13); Ectopic accessory finger-like appendage (1)
